Zucchini yellow mosaic virus (strain Reunion Island): curated Gene Ontology annotations
Source: UniProt-GOA
Evidence codes: ISS sequence or structural similarity

host cell cytoplasm (cellular component, GO:0030430)
- Q89330 (Genome polyprotein): located in, ISS

host cell cytoplasmic vesicle (cellular component, GO:0044161)
- Q89330: located in, ISS

host cell nucleus (cellular component, GO:0042025)
- Q89330: located in, ISS
